# aminophospholipid flippase activity

Organism: Gallus gallus
Source: Gene Ontology annotations
Aspect: molecular function
Evidence codes: IEA electronic annotation

Enables the transfer of aminophospholipids from the exoplasmic to the cytosolic leaflet of a membrane, using energy from the hydrolysis of ATP. Aminophospholipids contain phosphoric acid as a mono- or diester and an amino (NH2) group.

Genes annotated directly (2):
- ATP8B1 (ATPase phospholipid transporting 8B1): enables, IEA
- CDC50A (cell division cycle 50 P4-ATPase accessory subunit A): enables, IEA

Further genes annotated to more specific terms (2):
ATP8A1, ATP11A

Identifier: GO:0015247
Parent terms: is a flippase activity
Child terms with annotated genes: phosphatidylserine flippase activity (2)
